# podosome

Organism: Xenopus laevis
Source: Gene Ontology annotations
Aspect: cellular component
Evidence codes: IEA electronic annotation

An actin-rich adhesion structure characterized by formation upon cell substrate contact and localization at the substrate-attached part of the cell, contain an F-actin-rich core surrounded by a ring structure containing proteins such as vinculin and talin, and have a diameter of 0.5 mm.

Genes annotated directly: located in, IEA (21):
afap1l1.L, afap1l1.S, amotl2.L, amotl2.S, cttn.L, cttn.S, dbnl.L, dbnl.S, dnm1.S, dnm2.L, dnm2.S, palld.L, palld.S, scin.L, sh3gl1.L, sh3gl1.S, sh3pxd2a.L, sh3pxd2a.S, sh3pxd2b.L, sh3pxd2b.S, vcl.S

Identifier: GO:0002102
Parent terms: is a actin-based cell projection
